Organism: Homo sapiens
Source: miEAA, NPInter mature

microRNAs (151):
hsa-miR-33a-3p hsa-miR-4307 hsa-miR-22-3p hsa-miR-377-3p hsa-miR-93-3p hsa-miR-454-3p hsa-miR-4325 hsa-miR-4251 hsa-miR-874-3p hsa-miR-548x-3p hsa-miR-205-3p hsa-miR-200b-3p hsa-miR-494-3p hsa-miR-4295 hsa-miR-3130-3p hsa-miR-1262 hsa-miR-513a-3p hsa-miR-660-5p hsa-miR-1470 hsa-miR-600 hsa-miR-519e-3p hsa-miR-1233-3p hsa-miR-103a-2-5p hsa-miR-581 hsa-miR-19a-3p
hsa-miR-27a-3p hsa-miR-18a-3p hsa-miR-557 hsa-miR-34a-3p hsa-miR-509-3-5p hsa-miR-216a-3p hsa-miR-3157-5p hsa-miR-20b-3p hsa-miR-302a-3p hsa-miR-518a-3p hsa-miR-888-3p hsa-miR-424-3p hsa-miR-1284 hsa-miR-31-3p hsa-miR-16-1-3p hsa-miR-495-3p hsa-miR-3146 hsa-miR-616-3p hsa-miR-548e-3p hsa-miR-1912-3p hsa-miR-767-3p hsa-miR-30e-3p hsa-miR-429 hsa-miR-369-3p hsa-miR-497-3p
hsa-miR-561-3p hsa-miR-30c-1-3p hsa-miR-3065-3p hsa-miR-203a-3p hsa-miR-542-3p hsa-miR-424-5p hsa-miR-1205 hsa-miR-507 hsa-miR-4330 hsa-miR-106b-3p hsa-miR-342-3p hsa-miR-548q hsa-miR-488-3p hsa-miR-1279 hsa-miR-3120-3p hsa-miR-548t-5p hsa-miR-129-2-3p hsa-miR-217-5p hsa-miR-1245a hsa-miR-373-3p hsa-miR-298 hsa-miR-33b-3p hsa-miR-200c-3p hsa-miR-4299 hsa-miR-509-3p
hsa-miR-30a-3p hsa-miR-3166 hsa-miR-548a-3p hsa-miR-302c-3p hsa-miR-30b-3p hsa-miR-4275 hsa-miR-216b-5p hsa-miR-155-3p hsa-miR-2276-3p hsa-miR-1282 hsa-miR-3148 hsa-miR-1243 hsa-miR-539-5p hsa-miR-1324 hsa-miR-181b-3p hsa-miR-3143 hsa-miR-3156-5p hsa-miR-3174 hsa-miR-643 hsa-miR-4282 hsa-miR-139-3p hsa-miR-579-3p hsa-miR-15b-5p hsa-miR-3163 hsa-miR-30d-3p
hsa-miR-4262 hsa-miR-527 hsa-miR-641 hsa-miR-621 hsa-miR-503-5p hsa-miR-603 hsa-miR-362-3p hsa-miR-129-1-3p hsa-miR-27b-3p hsa-miR-655-3p hsa-miR-758-3p hsa-miR-301b-3p hsa-miR-551b-3p hsa-miR-130b-3p hsa-miR-548g-3p hsa-miR-383-5p hsa-miR-586 hsa-miR-301a-3p hsa-miR-7-1-3p hsa-miR-568 hsa-miR-466 hsa-miR-548c-3p hsa-miR-548u hsa-miR-569 hsa-miR-642a-5p
hsa-miR-552-3p hsa-miR-3151-5p hsa-miR-195-3p hsa-miR-138-2-3p hsa-miR-1257 hsa-miR-875-3p hsa-miR-20a-3p hsa-miR-548f-3p hsa-miR-329-3p hsa-miR-130a-3p hsa-miR-4290 hsa-miR-515-3p hsa-miR-194-3p hsa-miR-499a-3p hsa-miR-1299 hsa-miR-101-3p hsa-miR-493-5p hsa-miR-582-3p hsa-miR-19b-1-5p hsa-miR-548d-3p hsa-miR-646 hsa-miR-548n hsa-miR-544a hsa-miR-548p hsa-miR-2053
hsa-miR-7-2-3p

microRNA set: ZFAND6
